# Galloway-Mowat syndrome 7

Organism: Drosophila melanogaster
Source: Alliance of Genome Resources disease annotations
Evidence codes: IEA electronic annotation

A Galloway-Mowat syndrome that has material basis in homozygous or compound heterozygous mutation in the NUP107 gene on chromosome 12q15.

Associated genes (1):
- Nup107 (Nucleoporin 107kD): implicated via orthology, IEA based on NUP107 (Hsa)

Identifier: DOID:0061290
Synonyms: GAMOS7
Parent terms: is a autosomal recessive disease; is a Galloway-Mowat syndrome
